Organism: Homo sapiens
Source: Enrichr library Rare Diseases AutoRIF Gene Lists
Set type: genes associated with a disease
Resource: https://amp.pharm.mssm.edu/geneshot/

Genes (36):
- CD46 (CD46 molecule)
- BRCA2 (BRCA2 DNA repair associated)
- CDH1 (cadherin 1)
- BRIP1 (BRCA1 interacting DNA helicase 1)
- MEN1 (menin 1)
- RAD51C (RAD51 paralog C)
- DDX41 (DEAD-box helicase 41)
- BCR (BCR activator of RhoGEF and GTPase)
- FANCA (FA complementation group A)
- CHEK2 (checkpoint kinase 2)
- HOXB13 (homeobox B13)
- MUTYH (mutY DNA glycosylase)
- GSK3B (glycogen synthase kinase 3 beta)
- ERBB2 (erb-b2 receptor tyrosine kinase 2)
- ATR (ATR checkpoint kinase)
- BRCA1 (BRCA1 DNA repair associated)
- FGFR3 (fibroblast growth factor receptor 3)
- RAD50 (RAD50 double strand break repair protein)
- CHEK1 (checkpoint kinase 1)
- RAD51 (RAD51 recombinase)
- CHIA (chitinase acidic)
- NDUFAF6 (NADH:ubiquinone oxidoreductase complex assembly factor 6)
- PALB2 (partner and localizer of BRCA2)
- OAT (ornithine aminotransferase)
- GATA2 (GATA binding protein 2)
- RUNX1 (RUNX family transcription factor 1)
- DAO (D-amino acid oxidase)
- BARD1 (BRCA1 associated RING domain 1)
- SLC22A12 (solute carrier family 22 member 12)
- TP53 (tumor protein p53)
- ATM (ATM serine/threonine kinase)
- ETV6 (ETS variant transcription factor 6)
- ANKRD26 (ankyrin repeat domain 26)
- MLH1 (mutL homolog 1)
- SRP72 (signal recognition particle 72)
- CTNS (cystinosin, lysosomal cystine transporter)

Gene set: Hereditary primary Fanconi disease
